# hydro-lyase activity

Organism: Pseudomonas aeruginosa PAO1
Source: Gene Ontology annotations
Aspect: molecular function
Evidence codes: IBA biological aspect of ancestor; IEA electronic annotation

Catalysis of the cleavage of a carbon-oxygen bond by elimination of water.

Genes annotated directly (4):
- catB (muconate cycloisomerase I): enables, IBA
- ilvD (dihydroxy-acid dehydratase): enables, IBA; IEA
- PA2215 (hypothetical protein): enables, IBA; IEA
- PA4041 (hypothetical protein): enables, IBA

Genes annotated directly: enables, IEA (11):
PA4333, PA3302, pheA, PA1629, PA3591, edd, pheC, PA4949, fabZ, dsdA, PA0745

Further genes annotated to more specific terms (45):
acnA, acnB, aroQ1, aroQ2, atuE, cynS, cynT, eno, fabA, fadB, fumC1, fumC2, gmd, hemB, hemD, hisB, hpcG, hutU, leuC, leuD, liuC, PA0102, PA0242, PA0794, PA0878,
PA1018, PA1023, PA1135, PA1164, PA1255, PA1683, PA1737, PA2216, PA2719, PA3427, PA4015, PA4171, PA4336, PA4676, pfpI, phhB, prpD, rmlB, trpA, trpB

Identifier: GO:0016836
Parent terms: is a carbon-oxygen lyase activity
Child terms with annotated genes: 3-dehydroquinate dehydratase activity (2); 3-isopropylmalate dehydratase activity (2); aconitate hydratase activity (3); carbonate dehydratase activity (3); dihydroxy-acid dehydratase activity (1); enoyl-CoA hydratase activity (6); fumarate hydratase activity (3); imidazoleglycerol-phosphate dehydratase activity (1); phosphogluconate dehydratase activity (1); methylglutaconyl-CoA hydratase activity (2); phosphopyruvate hydratase activity (1); porphobilinogen synthase activity (1); prephenate dehydratase activity (2); tryptophan synthase activity (2); uroporphyrinogen-III synthase activity (1); 4-alpha-hydroxytetrahydrobiopterin dehydratase activity (1); GDP-mannose 4,6-dehydratase activity (1); dTDP-glucose 4,6-dehydratase activity (1); 2-oxopent-4-enoate hydratase activity (1); cyanate hydratase activity (1); urocanate hydratase activity (1); 2-oxo-hept-3-ene-1,7-dioate hydratase activity (1); (3R)-hydroxyacyl-[acyl-carrier-protein] dehydratase activity (4); glyoxalase III activity (5); 3-dehydroshikimate dehydratase activity (1); methylthioribulose 1-phosphate dehydratase activity (1); 2-dehydro-3-deoxy-L-arabinonate dehydratase activity (1); 2-methylisocitrate dehydratase activity (2); 2-methylcitrate dehydratase activity (1); arogenate dehydratase activity (1); D(-)-tartrate dehydratase activity (1); trans-L-3-hydroxyproline dehydratase activity (1); ADP-dependent NAD(P)H-hydrate dehydratase activity (1); tRNA threonylcarbamoyladenosine dehydratase activity (1); L-lyxonate dehydratase activity (1)
